agmatinase activity
Candida tropicalis MYA-3404, Gene Ontology annotations

Catalysis of the reaction: agmatine + H2O = putrescine + urea.

Identifier: GO:0008783
Parent terms: is a hydrolase activity, acting on carbon-nitrogen (but not peptide) bonds, in linear amidines
Aspect: molecular function
Evidence codes: IEA electronic annotation

Genes annotated directly (1):
- CTRG_02328 (agmatinase): enables, IEA
